protein acetylation (GO:0006473)
Drosophila melanogaster, FlyEnrichr library GO Biological Process GeneRIF Predicted zscore

Set type: genes predicted for the term from their co-expression with genes already linked to it

Genes (16):
BubR1 Caf1-55 Cbp80 Chro CoRest Cul1 drosha egg Hmr mbt mod(mdg4) nito pea polybromo Prp40 Rox8
